ZNF345 (zinc finger protein 345)
Homo sapiens, ChEA3 tissue library, heart

Content: genes co-expressed with the factor in samples of this tissue

Co-expressed genes (300):
FRRS1L, ERCC4, TAF1, ZNF785, RP11-726G1.1, RP11-43F13.1, GTF2IP13, SASH3, DNM1P51, ADAT1, MOCS3, EFCAB11, SSUH2, EPB41L4A, ZNF583, DUSP19, PDZK1, CALML3, SIGLEC14, CCDC180, ZNF544, CSAD, PARP16, RP11-586D19.1, CPEB2,
SLC19A3, TSPEAR, ZNF566, CHMP4A, CTD-3105H18.18, ZNF765, RP11-451G4.2, C16orf95, DNAL1, PTRH1, APOBEC3G, KRT15, NBPF26, NBPF20, TYW3, FBXO24, FMNL1, DCDC1, TMEM191C, GTF2H2, PLEKHA2, CEP41, PSD4, RFLNB, RP11-212P7.1,
KCNJ10, CD101, SCUBE1, PRELID3A, PLEKHD1, THADA, AAMDC, MDS2, MAGIX, GCNT3, GPN2, DDX25, RP11-484L7.2, COQ7, TNFRSF9, RP3-449O17.1, NAV3, KCNC2, ATP10B, PPP2R2B, SEC14L6, TMF1, GADL1, SMURF1, RP11-174O3.3,
PDPR, SLC35E3, RIMS1, TPTE2P2, MYL6B, UBE2Q2P16, LLNLF-187D8.1, C12orf76, SUZ12P1, POLR1HASP, CATSPERG, AMZ1, GANC, WSCD1, EPHA5, LINC00680, NKAPP1, SLC13A4, UBE2Q2P1, MST1, USP54, TPH1, OTOA, SLC26A8, ISG20,
FAM186A, SLC24A4, ADH4, TPTE2P5, CCDC125, LRRD1, RP11-526A4.1, DCAF16, ARHGEF38, ALG14, SLIRP, SCIMP, LINC02881, KCNJ13, MATN1, GUSBP1, CCDC148, FAM111A, KLF2P4, HMGN2P46, RPL23AP53, PARGP1, TAOK1, SNX18P3, CCDC200,
ZNF585A, GUSBP2, OAZ3, BMS1P2, ANKRD36B, TAF8, CTD-2666L21.1, CSNK2A3, EEF1DP7, B3GALT1, PKD2L2, ZNF727, RP11-252A24.2, SANBR, TONSL, PZP2P, PKD1L2, BCAS1, LINC03040, ZNF440, UHRF2P1, SGK3, INSL6, CCDC13, LRRC77P,
ACTG1P9, AC156455.2, ANKRD20A7P, ZNF267, RP11-1023L17.1, VDAC1P8, RP11-18B3.2, CC2D2B, RP11-96L14.7, RNASE7, BMS1P4, AC092835.2, CLCA4, RPL13AP25, EYS, RP11-507M3.1, BMS1P17, SUGT1, HEXA, ZNF518A, CASP8AP2, YTHDF3, AC002429.5, SDHAP1, TIMM23B,
TRGV3, RPL23AP18, SHISAL2A, RPL23AP32, FAM90A24, RP11-815J4.6, KRT18P60, PSMG3, AC006116.20, ADAM20, C5AR2, RBBP4P1, NFATC3, GPR61, ZNF486, RSU1P3, DGCR5, RNF103, RP11-1223D19.2, PAAF1, NIBAN3, RRP8, MS4A15, ZNF550, ZC3H10,
ZNF154, HLA-L, PDPK2P, RPL18P10, ZPR1P1, SLC71A3P, CTD-3088G3.8, RP11-497H16.7, ZNF253, RP1-274L7.4, AC093642.5, RP11-206L10.8, FXYD2, GRM5, TAC4, HSD3BP5, MRPL35P3, ATP6V0D2, RP1-283E3.4, IQUB, ZMYND10, ZNF442, LRRC36, ADAM20P1, ZNF320,
BCDIN3D, BPIFB1, BMS1P7, SPINK7, HMGN2P35, DISC1, MGAM2, HCAR3, SUGT1P2, C3orf86P, H1-12P, RP11-727A23.1, TAS2R12P, NLRP11, RP11-177B4.1, SRP54-AS1, GTF2IP7, LA16C-306E5.2, CATSPERZ, NYAP2, TPTE2P6, PRDM7, FCRL3, SPDYE6, RPS6KA5,
RP11-308D16.2, NPM1P23, ANOS2P, AC007040.11, ATP6V1G2-DDX39B, ZNF718, FGL1, PGBD4P3, ANKRD20A5P, GLUD1P3, CDR1, SETMAR, ZNF839P1, CTB-167G5.6, PDXDC2P, RCL1, TRIM56, HDX, LINC00674, RP3-454G6.2, HSD17B13, SEPTIN7P6, TRIQK, RP13-33H18.1, PA2G4P4,
EFR3B, SPINK13, RP11-184J23.2, IQANK1, KIF27, MKRN3, MISFA, PGCKA1, CT62, ANKRD20A3P, UGT2B15, HCG27, MAP1LC3C, UBE2L2, RP5-867C24.1, SUGT1P3, FAM153B, RPL23AP34, RP11-141C7.2, CYP4F2, AC007283.4, BPI, RGS8, ENPP7P4, DUXAP7
